ILshL
Caenorhabditis elegans, Alliance of Genome Resources curated wild-type expression

Inner labial sheath

Identifier: WBbt:0004529
Parent terms: is a IL sheath cell; part of IL sensillum left; part of anterior ganglion (post)

Genes expressed here (4):
- dpy-14 (Nematode cuticle collagen N-terminal domain-containing protein): (Nematoda Life Stage, in situ reporter) PMID:16496175
- inx-13 (Innexin): (Nematoda Life Stage, in situ reporter) PMID:19621339
- nhr-67 (Nuclear hormone receptor family member nhr-67): (Nematoda Life Stage, in situ reporter) PMID:19641012
- ptr-10 (SSD domain-containing protein): (Nematoda Life Stage, in situ reporter) PMID:18508862
